ZNF747 (zinc finger protein 747)
Homo sapiens, ChEA3 tissue library, osteoblast

Content: genes co-expressed with the factor in samples of this tissue

Co-expressed genes (300):
MOCS3, ZC3H10, AP5S1, GALK2, ZNF619, VPS51, PLEKHG6, PRMT7, ASCC1, FES, SNAP47, LGR6, DVL2, CDKAL1, MRPS30, PARD3, H1-2, ELP3, H3C15, H3C14, H3C7, TRMT44, UIMC1, TSPYL3, ZSCAN2,
H4C14, KAT7, H2AC11, MRPS27, ZNF543, ZNF250, ZSWIM1, MDM2, H3C10, H2BC17, H2AC19, CD38, RBM23, EIF4B, RAD51B, PCCA, RP11-705C15.2, MTMR14, RAD1, ZNF79, TYSND1, TKT, GPR162, NOA1, SPCS1,
PPM1D, NCOA4, H2AC8, H2BC14, ZBTB3, H3C3, TMEM183A, H2AC16, AC140076.1, SYS1, H2BC12L, DTNB, LRRTM2, H3C13, AMBRA1, H4C1, C19orf67, ACSL5, CTC1, ECSIT, SPATA6L, XAB2, H2BC7, FARS2, GLRX5,
CCNG1, SMU1, H4C3, NRSN1, CTD-2381F24.1, INMT, ATG7, GABPB1, BRIX1, H4C11, ANKRD30BL, CRBN, ZNF410, ZFAT, AVPI1, WARS2, USP3, H2AC12, H1-4, HSPBAP1, RP11-467I20.4, BSCL2, H2AC14, RP11-384L8.2, ZNF586,
H3C11, H4C16, XRN2, CLPB, HMGB1P23, H2AC17, PXMP4, UBE2Q2P16, RSRC1, H4C6, ACSM3, CSTPP1, HEXIM2, RP11-44D5.1, H2BC3, RP1-34B20.21, CTD-2017C7.3, COQ8A, GSDMD, ZNF394, CD6, INTS4, ZRANB3, PCDHGA8, EML2,
AC007327.6, RP11-123C21.3, CIAO2AP1, BMP2KL, USP33, H4C5, UBE3D, ASPA, PPEF2, POLR3C, H4C2, CNOT10, LSR, RP11-1J11.1, RP1-102G20.4, PAPOLG, SLC35E2A, DNAJA2, WDR70, CTB-159G17.4, H2AC20, MKRN5P, GPANK1, H3C2, WDR86,
KRT18P31, PLCG2, RP11-320P11.1, NSUN4, SLC22A25, LARP4P, UBE2D3, KLHL22, PEX5, DPH6, ZNF124, RP11-193I22.2, ZNF557, EID3, NFKBIL1, CASP10, ZNF460, RP11-666A8.11, ALDH16A1, IPO8P1, RP13-461N9.2, RP11-226E21.4, GPR137C, COX15, TAS2R9,
TRAJ5, ABCA10, PCNAP1, ALDH6A1, AC074375.1, RETREG3, RP11-160A9.3, TIMM29, RP3-453I5.2, ZNRF2, RIMBP3C, OR52D1, RAB26, ZNF415P1, RP11-8L18.2, RP11-8L18.3, RP11-162A12.3, ACSS2, RP11-410C4.2, KLHDC3, AC084290.2, HLA-Z, ZNF385C, ELOBP4, COX6CP15,
AC005086.3, TRUB2, SNAI3, RP11-272L13.2, RAB37, RP4-777G9.1, FUZ, H2AC15, RP11-420B22.2, ZNF451, RP11-201O14.1, H1-5, H2BC15, RPL17P17, AP002962.1, RP11-551L14.4, SLC1A6, PARP8, H2AC13, GSTO2, OR10AA1P, RP11-307N16.6, IGHV2-5, EIF1AD, H4C4,
MAF1, HSBP1P1, RP11-176H8.1, SAMD11P1, IGKV1-5, ERVFRD-1, TOM1L1, PLLP, RP11-154D3.1, C10orf53, H2AC21, RASSF10, CTD-2008O4.1, ZNF792, DAOA, TMEM101, LHFPL5, TAS2R8, SLC25A47P1, RBBP4P1, TP53RK, H3C1, RGS9, RP11-277I20.2, PM20D1,
MTCO1P19, SAMM50P1, IRAK1BP1, RP11-506H20.2, EFCAB12, SMPD2, SMIM5, RP11-505P4.5, CTD-2207O23.3, AP3B2, RP11-974F13.5, RP11-486G15.1, CTD-2146O16.1, ERGIC3, THG1L, RTL1, MEGF11, ZNF669, EVI2A, EIF2A, AUH, ILF2P1, RP11-9J18.1, CDK4P1, CTD-2540L5.9,
SAMD13, PEX16, TESK2, ARHGAP15, DIP2C-AS1, RP4-597J3.1, SLC24A2, APOBEC3G, EFCAB5, AP004289.1, NMRAL1, RPS15AP6, H2BC6, NIP7P3, H3C12, SPG21, RP11-3K24.3, RP11-98J23.1, NFU1P2, AIMP1P1, RP11-397P13.6, PHB1P2, STK16, NKPD1, ELOA3P
